Organism: Macaca mulatta
Source: Gene Ontology annotations
Aspect: biological process
Evidence codes: IEA electronic annotation

Genes annotated directly (2):
- ZNF503 (zinc finger protein 503): involved in, IEA
- CAPN3 (calpain 3): involved in, IEA

GO term: G1 to G0 transition involved in cell differentiation
A cell cycle arrest process that results in arrest during G1 phase, whereupon the cell enters G0 phase, in the context of cell differentiation.
Identifier: GO:0070315
Synonyms: G1/G0 transition involved in cell differentiation
Parent terms: is a G1 to G0 transition; part of cell differentiation
